Organism: Homo sapiens
Source: Harmonizome dataset HMDB Metabolites of Enzymes
Set type: metabolite
Association: protein-metabolite associations by manual literature curation
Measurement: association by literature curation

Genes (64):
ABCA7, ACER1, ACER2, ASAH1, ASAH2, ASAH2B, B3GALT5, B3GNT5, CD1A, CD1B, CD1C, CD1D, CD1E, CERK, CERS1, CERS5, CERT1, CPTP, ENPP7, GALC, GBA1, GBA2, GBGT1, GLTP, GLTPD2,
GM2A, GPAA1, KLRB1, LBP, NPC2, NSMAF, PIGA, PIGB, PIGC, PIGF, PIGG, PIGH, PIGK, PIGL, PIGM, PIGN, PIGO, PIGP, PIGQ, PIGS, PIGT, PIGU, PIGV, PIGW, PIGX,
PIGY, PIGZ, PLEKHA8, PLEKHA8P1, SGMS1, SGMS2, SGPL1, SMPD1, SMPD2, SMPD3, SMPD4, SPHK1, UGCG, UGT8

Gene list: Cer(d18:0/26:0)
Link: http://www.hmdb.ca/metabolites/HMDB11771
